Disease: lung benign neoplasm
Species: Mus musculus
Database: Alliance of Genome Resources disease annotations
Identifier: DOID:3683
Synonyms: tumor of the lung
Parent terms: is a respiratory system benign neoplasm; is a Lung Neoplasms
Child terms with annotated genes: lung adenoma (1)
Evidence codes: IEA electronic annotation

Associated genes (1):
- Kras (Kras proto-oncogene, GTPase): implicated via orthology, IEA based on KRAS (Hsa)

Further genes annotated to more specific terms (1):
Anapc2
